Gene list: Hydrogen carbonate
Species: Homo sapiens
Database: Harmonizome dataset HMDB Metabolites of Enzymes
Description: The carbon oxoanion resulting from the removal of a proton from carbonic acid. (Chemical Entities of Biological Interest Ontology, CHEBI_17544)
Link: http://www.hmdb.ca/metabolites/HMDB00595
Set type: metabolite
Association: protein-metabolite associations by manual literature curation
Measurement: association by literature curation

Genes (21):
ADCY10 BEST1 BEST2 BEST3 BEST4 CA4 CEL CFTR LTF OCRL SLC26A10P SLC26A3 SLC26A5 SLC26A7 SLC26A9 SLC4A10 SLC4A4 SLC4A5 SLC4A7 SLC9C1 TF
